Set: subapical
Species: Homo sapiens
Database: Harmonizome dataset GeneRIF Biological Term Annotations
Set type: biological term
Association: gene-biological term associations from literature-supported statements describing functions of genes
Measurement: association by literature curation

Genes (8):
ATP7B, CDH1, CDH2, DBN1, DCTN4, MAPRE3, PRKAR2A, RAB11FIP1
